GO term: cellular response to leptin stimulus
Species: Rattus norvegicus
Database: Gene Ontology annotations
Description: Any process that results in a change in state or activity of a cell (in terms of movement, secretion, enzyme production, gene expression, etc.) as a result of a leptin stimulus. Leptin is a hormone manufactured primarily in the adipocytes of white adipose tissue, and the level of circulating leptin is directly proportional to the total amount of fat in the body. It plays a key role in regulating energy intake and energy expenditure, including appetite and metabolism.
Identifier: GO:0044320
Parent terms: is a cellular response to hormone stimulus; is a response to leptin
Child terms with annotated genes: leptin-mediated signaling pathway (9)
Aspect: biological process
Evidence codes: IDA direct assay; IEA electronic annotation; IEP expression pattern; IMP mutant phenotype; ISO sequence orthology; ISS sequence or structural similarity

Genes annotated directly (14):
- Ca3 (carbonic anhydrase 3): involved in, IEP PMID:15500001
- Ccna2 (cyclin A2): involved in, IEP PMID:17303663
- Fdx1 (ferredoxin 1): involved in, IEP PMID:10098510
- Fgb (fibrinogen beta chain): involved in, IEP PMID:17521427
- Fgf23 (fibroblast growth factor 23): involved in, IEP PMID:23263654
- Gck (glucokinase): involved in, IDA PMID:17470517
- Il6 (interleukin 6): involved in, IEP PMID:21294755
- Inhbb (inhibin subunit beta B): involved in, IEA; ISO
- Lep (leptin): involved in, IEA; ISO
- Nkx2-1 (NK2 homeobox 1): involved in, IEP PMID:23894445
- Nr4a3 (nuclear receptor subfamily 4, group A, member 3): involved in, ISS; ISO
- Pid1 (phosphotyrosine interaction domain containing 1): involved in, ISO
- Pten (phosphatase and tensin homolog): involved in, IMP PMID:24103758
- Stat3 (signal transducer and activator of transcription 3): involved in, ISS; IEA; ISO

Further genes annotated to more specific terms (7):
- Adipor1 (adiponectin receptor 1)
- Bbs2 (Bardet-Biedl syndrome 2)
- Bbs4 (Bardet-Biedl syndrome 4)
- Lepr (leptin receptor)
- Mkks (MKKS centrosomal shuttling protein)
- Sirt1 (sirtuin 1)
- Ugcg (UDP-glucose ceramide glucosyltransferase)
